Transcription factor: PRDM6 (PR/SET domain 6)
Species: Homo sapiens
Database: ChEA3 tissue library, brain
Content: genes co-expressed with the factor in samples of this tissue

Co-expressed genes (300):
GZMOP, TUBB8P10, IGHA2, RP11-10A7.1, FCRLB, SLC35D3, OR8H1, RP11-810K23.10, HSPB6, PDCL3P1, AC092106.2, AC005077.5, TMEM233, CCDC89, CTD-2135J3.4, TPSD1, MEI4, IFITM10, MTND4P29, CLEC2L, HSPB7, FAM177B, ISL2, B3GNTL1P1, RP11-183C12.1,
SUSD2, LINGO4, MMP25, PIGZ, KLK4, SPSB1, KAZALD1, ZSWIM5P3, SLC18A3, RP11-58A17.2, FNDC10, FXYD7, OR6B3, AC002486.2, RP11-115D7.3, RPS17P14, AC015922.5, FAM74A3, RPS12P20, KCNK4, CTD-2522E6.4, RAB36, CHODL, RP1-102E24.6, PRPH2,
DYSF, TWIST1, ZNF70P1, ABCD2, ARHGAP29, LINGO3, GAS2, PLD4, DDX25, KLF14, AC007679.1, TNS1, LGALS12, ZSCAN23, MTCO1P19, AC005722.4, KCNK3, ANKRD52, SLC38A11, MSC, PRDX3P4, DRC12, SCN4B, TMOD1, SLC22A13,
COL21A1, RP11-434D2.10, GAPDHP23, PTH1R, AC243734.1, LDHAL6B, BEND3P1, AHNAK2, IGLON5, TMEM229B, MYADM, RP11-77I22.4, KNCN, SCX, ST13P5, P2RX6P, ENAM, TLCD3B, RP4-669B10.6, BBLN, SYT3, RP11-302M6.4, CYCSP44, RP11-106M3.5, FAM187B2P,
SLC35F3, TPD52L1, KCNC4, LCP1, PSMD12P1, CPNE9, IRAK2, RP11-24M17.3, CTD-3107M8.2, GAA, IGKJ1, SLC26A1, RPL32P9, DNASE1L1, CRELD1, AC068538.2, CT62, AC026348.1, MTND4P12, CFH, CRAT, TEKT4, MTATP6P3, CYP4Z1, CALCB,
CUBNP2, RP11-1070B7.2, NPLOC4, BANK1, SNCG, PEAR1, ISLR, TMEM250, SDR16C5, VWA2, SLC25A39P1, RP11-715J22.1, CCDC92, MCAM, VAMP1, RP11-755J8.1, CLTB, MYH7B, EVX1, LEPR, TBKBP1, PPM1B, TSC22D3, TMEFF2, NACAD,
PAPPA, RWDD2B, TPPP3, ACHE, GVINP2, AHCYP8, FBXL9P, ADAMTS10, AC013444.1, CFAP90, ATP13A2, RASAL1, NTNG2, TBC1D19, RP11-535M15.2, RP11-310H4.6, POLRMTP1, CPNE6, SLC17A5, ACTRT3, DCN, RASA4CP, KIF19, EGF, NID2,
TUBB4B, ACADS, SLC45A1, TSLP, ARR3, GRIK4, LAYN, ADAMTS6, PPM1J, SLITRK1, SPMIP6, RP11-241F15.3, ADAMTS15, TCIRG1, RP11-544A12.5, EDN3, GRK6P1, C1QL4, CAMK2N2, SLC43A2, EVX2, PIANP, TRMT44, IGSF3, DHX58,
LAMB1, HAPLN4, ABTB3, ATP6V0A1, KSR1, PRSS1, ITGB6, NPEPL1, CIDEA, UNC119, CCDC184, MRTFA, KRT83, QSOX1, RP11-540B6.3, CAMSAP3, EHD3, RP11-613C6.4, CFAP126, CTD-2501B8.5, BBS1, HEG1, FBXO11, RP5-1121H13.1, OGDH,
NEFHP1, MAP7D2, SLC46A3, ACTR1A, HTR2A, TOP6BL, HERPUD1, GPRC5C, DAB2, CYP1B1, SLC44A2, CARD19, FBN2, MTRNR2L4, MAN2B1, AC017081.1, AC017081.3, FAM229A, EBP, HNRNPA1P32, MRGPRX1, RPL7AP26, HHIPL1, RP11-384K6.6, COPG1,
ZNF329, RP3-522D1.2, MATN2, NINJ2, ABHD12, SVEP1, KLHDC2, EPB41L1, CEL, CLEC4GP1, HSPB1, EYA1, ARHGDIA, AKR7A3, DUSP9, ABCA7, RP11-177N22.2, RBMS1, PCBP3, S100Z, RP11-927P21.9, SP1, OR2A1, NPIPP1, PI4K2A,
PRIMA1, RP11-162O14.1, RP11-162O14.2, LRCH1, MT-ND4, CMIP, RP13-685P2.7, NCOA7, CPZ, INTS1, ADAMTS2, AC013262.1, RP11-696L21.2, HNRNPUL2-BSCL2, CRK, TPD52L2, FAAHP1, FAM135B, MAFK, PPFIBP2, SV2C, ABI3BP, CHAT, LARP1, TMEM175
